Organism: Homo sapiens
Source: miEAA, NPInter mature

microRNAs (3):
- hsa-miR-576-3p
- hsa-miR-624-3p
- hsa-miR-641

microRNA set: THAP5
